Organism: Homo sapiens
Source: Enrichr library Virus-Host PPI P-HIPSTer 2020
Set type: human proteins that interact, or are predicted to interact, with a virus or viral protein
Resource: http://phipster.org/

Genes (115):
- ACTA1 (actin alpha 1, skeletal muscle)
- ACTB (actin beta)
- APOH (apolipoprotein H)
- APP (amyloid beta precursor protein)
- ARHGEF11 (Rho guanine nucleotide exchange factor 11)
- ARHGEF4 (Rho guanine nucleotide exchange factor 4)
- ATM (ATM serine/threonine kinase)
- ATP1B1 (ATPase Na+/K+ transporting subunit beta 1)
- BAG3 (BAG cochaperone 3)
- BRCA1 (BRCA1 DNA repair associated)
- C1R (complement C1r)
- C1S (complement C1s)
- C2 (complement C2)
- C4BPA (complement component 4 binding protein alpha)
- C4BPB (complement component 4 binding protein beta)
- C6 (complement C6)
- CBX3 (chromobox 3)
- CBX5 (chromobox 5)
- CD46 (CD46 molecule)
- CD55 (CD55 molecule (Cromer blood group))
- CD8A (CD8 subunit alpha)
- CDK2 (cyclin dependent kinase 2)
- CFB (complement factor B)
- CFH (complement factor H)
- CFHR1 (complement factor H related 1)
- CFHR2 (complement factor H related 2)
- CFHR3 (complement factor H related 3)
- CFHR4 (complement factor H related 4)
- CFHR5 (complement factor H related 5)
- CMAS (cytidine monophosphate N-acetylneuraminic acid synthetase)
- CR2 (complement C3d receptor 2)
- CSMD1 (CUB and Sushi multiple domains 1)
- CSMD2 (CUB and Sushi multiple domains 2)
- CSMD3 (CUB and Sushi multiple domains 3)
- CSNK2A1 (casein kinase 2 alpha 1)
- CSNK2A2 (casein kinase 2 alpha 2)
- CTNNB1 (catenin beta 1)
- CUL1 (cullin 1)
- CUL4B (cullin 4B)
- DTX3 (deltex E3 ubiquitin ligase 3)
- DYNLL1 (dynein light chain LC8-type 1)
- EGFR (epidermal growth factor receptor)
- EIF2A (eukaryotic translation initiation factor 2A)
- ELAVL1 (ELAV like RNA binding protein 1)
- ENAH (ENAH actin regulator)
- EP300 (EP300 lysine acetyltransferase)
- ESR1 (estrogen receptor 1)
- EVL (Enah/Vasp-like)
- EZR (ezrin)
- F2 (coagulation factor II, thrombin)
- FASLG (Fas ligand)
- FBLN7 (fibulin 7)
- FMNL1 (formin like 1)
- FN1 (fibronectin 1)
- GABBR1 (gamma-aminobutyric acid type B receptor subunit 1)
- GRB2 (growth factor receptor bound protein 2)
- GSK3B (glycogen synthase kinase 3 beta)
- ICAM1 (intercellular adhesion molecule 1)
- ICAM2 (intercellular adhesion molecule 2)
- ICAM4 (intercellular adhesion molecule 4 (Landsteiner-Wiener blood group))
- ITGA4 (integrin subunit alpha 4)
- ITSN1 (intersectin 1)
- KIR3DS1 (killer cell immunoglobulin like receptor, three Ig domains and short cytoplasmic tail 1)
- LILRB1 (leukocyte immunoglobulin like receptor B1)
- LILRB2 (leukocyte immunoglobulin like receptor B2)
- MAP3K2 (mitogen-activated protein kinase kinase kinase 2)
- MASP2 (MBL associated serine protease 2)
- MEX3C (mex-3 RNA binding family member C)
- NMT1 (N-myristoyltransferase 1)
- NOTCH1 (notch receptor 1)
- NPM1 (nucleophosmin 1)
- PAPPA2 (pappalysin 2)
- PDE4D (phosphodiesterase 4D)
- PFAS (phosphoribosylformylglycinamidine synthase)
- RAD23B (RAD23 nucleotide excision repair protein B)
- SELE (selectin E)
- SELL (selectin L)
- SELP (selectin P)
- SEZ6L (seizure related 6 homolog like)
- SEZ6L2 (seizure related 6 homolog like 2)
- SFN (stratifin)
- SH2B2 (SH2B adaptor protein 2)
- SMURF1 (SMAD specific E3 ubiquitin protein ligase 1)
- SOS2 (SOS Ras/Rho guanine nucleotide exchange factor 2)
- SQSTM1 (sequestosome 1)
- SRC (SRC proto-oncogene, non-receptor tyrosine kinase)
- SRPK2 (SRSF protein kinase 2)
- SRPX (sushi repeat containing protein X-linked)
- STAT1 (signal transducer and activator of transcription 1)
- STAT3 (signal transducer and activator of transcription 3)
- SUMO2 (small ubiquitin like modifier 2)
- SUSD4 (sushi domain containing 4)
- SVEP1 (sushi, von Willebrand factor type A, EGF and pentraxin domain containing 1)
- TAPBP (TAP binding protein)
- TARS1 (threonyl-tRNA synthetase 1)
- TERF1 (telomeric repeat binding factor 1)
- TERF2 (telomeric repeat binding factor 2)
- TP53 (tumor protein p53)
- TRIB3 (tribbles pseudokinase 3)
- TRIM28 (tripartite motif containing 28)
- TTN (titin)
- TUBA1A (tubulin alpha 1a)
- UBC (ubiquitin C)
- UBD (ubiquitin like modifier D)
- VARS1 (valyl-tRNA synthetase 1)
- VCAM1 (vascular cell adhesion molecule 1)
- VCAN (versican)
- VSTM2B (V-set and transmembrane domain containing 2B)
- WASF1 (WASP family member 1)
- YWHAB (tyrosine 3-monooxygenase/tryptophan 5-monooxygenase activation protein beta)
- YWHAE (tyrosine 3-monooxygenase/tryptophan 5-monooxygenase activation protein epsilon)
- YWHAG (tyrosine 3-monooxygenase/tryptophan 5-monooxygenase activation protein gamma)
- YWHAH (tyrosine 3-monooxygenase/tryptophan 5-monooxygenase activation protein eta)
- YWHAQ (tyrosine 3-monooxygenase/tryptophan 5-monooxygenase activation protein theta)
- YWHAZ (tyrosine 3-monooxygenase/tryptophan 5-monooxygenase activation protein zeta)

Set: Echovirus E30 full_polyprotein 1..2194
